microRNA set: RPS6KB2
Species: Homo sapiens
Database: miEAA, NPInter mature

microRNAs (29):
- hsa-miR-338-3p
- hsa-miR-520c-3p
- hsa-miR-520f-3p
- hsa-miR-149-3p
- hsa-miR-6884-5p
- hsa-miR-129-2-3p
- hsa-miR-520a-5p
- hsa-miR-4500
- hsa-miR-31-5p
- hsa-miR-3064-3p
- hsa-miR-329-3p
- hsa-miR-874-3p
- hsa-miR-6504-3p
- hsa-miR-342-3p
- hsa-miR-136-3p
- hsa-miR-129-5p
- hsa-miR-335-3p
- hsa-miR-485-3p
- hsa-miR-539-3p
- hsa-miR-22-3p
- hsa-miR-521
- hsa-miR-370-3p
- hsa-miR-603
- hsa-miR-520b-3p
- hsa-miR-4458
- hsa-miR-299-3p
- hsa-miR-223-3p
- hsa-miR-362-5p
- hsa-miR-6893-3p
